Transcription factor: HIF1A (hypoxia inducible factor 1 subunit alpha)
Species: Homo sapiens
Database: ChEA3 tissue library, circulatory
Content: genes co-expressed with the factor in samples of this tissue

Co-expressed genes (300):
RAB31, IL1R1, AP4E1, C1GALT1, SLC22A15, BLTP3B, BNIP3L, OSBPL8, TREM1, MDFIC, AZI2, MEDAG, VGLL3, ELL2, MAP9, PDGFRA, PTK2B, GPCPD1, PRRX1, YAP1, CFAP97, UGCG, ZDHHC20, LNPK, COL3A1,
LIPN, ADD3, MAP4K3, FGF7, NR3C1, ATP13A3, UGGT2, MMP8, AHR, TUT7, CTBS, B4GALT4, CLIP4, BMI1, CLMP, CALD1, NPR3, ZNF415P1, GLIS3, DTWD1, SOCS5, SCFD1, SUCO, TFRC, FGL2,
SGPP1, SMIM14, BACH1, FAS, NT5C2, NEK7, LPAR1, AGFG1, CFH, ADAMTS3, TBC1D23, APPL2, IBTK, GFPT1, SNAI2, EPS8, AMMECR1, RANBP9, CREBL2, DDR2, SLC39A6, STAMBPL1, SLC36A4, STAM, BTAF1,
CCDC80, SOAT1, ABCA1, BICC1, SLC2A3, HILPDA, CSGALNACT2, UGP2, FAP, ZBTB41, MAP3K2, PHTF2, MYO1B, STC1, IFT80, ARRDC4, RAB23, MIA3, IL33, MSX2, TNC, BEND6, ANKRD13A, RP1-229K20.5, MAN1A1,
TMEM263, ARL1, LMAN1, FAM8A1, CCPG1, DPY19L3, HS2ST1, PDK1, SERINC1, LRRC17, DOCK11, HIVEP2, RP11-65B7.2, ELL2P1, FST, TMED5, TMEM167B, RP11-397J20.1, PJA2, ASPH, SGTB, HEMGN, STEAP2, RASSF8, TMEM167A,
PRKG1, SLC39A14, IL1RAP, RASA2, EMC2, SHOC2, SACM1L, YTHDF3, IGHV6-1, NDRG1, TRIQK, RMP64, OXR1, ZNF25, PTER, PTP4A2, UMAD1, DMXL2, ZBTB1, BPNT2, LIMA1, GYPA, CREG1, VPS37A, LGR4,
TSNAX, PRKAA1, PRKCI, CNST, TIMM9P2, CD177, UBLCP1, DCTN4, AK3P5, PTPN13, TAF9BP1, FGF2, MXD1, PICALM, GRAMD2B, CD68, PAK3, ACSL4, DPP4, SLC2A5, ZMAT4, ZNF558, TMEM165, CD164, NUP58,
GLULP5, ZHX1, HEPH, COL1A2, EEIG2, SECISBP2L, TRPS1, TMEM131, OSMR, ENOX1, TIMM8AP1, PNPLA8, CTSO, IGKV1D-16, MAML2, COPS2, TMED7, SH2D4A, LACC1, NAMPT, HYCC1, SAMTOR, ARFGAP3, PLIN2, EIF4EP1,
NDFIP2, SPIN3, CCN4, TREML4, TLR2, MALT1, MR1, DNAI3, UTP14C, RP11-155G14.5, SLC2A13, RP11-3K24.3, SLC16A10, OLFM4, DEFA3, AHI1, PROK2, DNAJC25, RPGRIP1L, VCAN, RAB11FIP2, SNRPEP9, SDCBPP1, GOPC, HK2,
EIF4G3, SERTAD2, DSE, COL5A2, DYNC2H1, SLFN5, TMF1, RUNX2, RAD23B, BEST1, TRAM1, RP11-17G11.1, STXBP5, MS4A3, TRAV2, JRKL, CLDN12, CRABP2, CDY4P, DIPK1A, ADGRG3, KRR1P1, SSX2IP, TRIM23, TAF9B,
MTND4P19, THSD7B, GNA13, URI1, RP11-423E7.1, FRMPD4, TVP23B, RABGEF1, PRRC1, FRS2, SCRN3, RUNX1, OSTM1, SLC39A8, SIK3, PHLDA1, LYSMD3, RP5-1042K10.12, PBLD, COL6A3, FAM3C, UBXN2B, STS, NUCB2, RP11-344N10.4,
ABCA13, ALDH1L2, CALU, SLC31A1, RP11-10L12.2, PRAMEF14, KRCC1, GRIA2, RP11-114M5.1, USO1, GAS1, FBN1, IGLV1-36, CRISP3, HSD11B1, RAD50, NDFIP1, NCOA3, ACBD3, FSTL1, SLC30A9, IRAK3, LAMC1, DHFR2, SLAIN2
